Organism: Danio rerio
Source: Gene Ontology annotations
Aspect: biological process
Evidence codes: IMP mutant phenotype

Genes annotated directly (6):
- supt5h (SPT5 homolog, DSIF elongation factor subunit): acts upstream of or within, IMP PMID:27520065
- bloc1s2 (biogenesis of lysosomal organelles complex 1 subunit 2): acts upstream of or within, IMP PMID:27719760
- tnfrsf1b (tumor necrosis factor receptor superfamily, member 1B): involved in, IMP PMID:25416946
- ddx46 (DEAD-box helicase 46): acts upstream of or within, IMP PMID:23635340
- npas4l (neuronal PAS domain protein 4 like): acts upstream of or within, IMP PMID:36044573
- jag1a (jagged canonical Notch ligand 1a): involved in, IMP PMID:25416946

GO term: positive regulation of hematopoietic stem cell differentiation
Any process that activates or increases the frequency, rate or extent of hematopoietic stem cell differentiation.
Identifier: GO:1902038
Synonyms: positive regulation of haematopoietic stem cell differentiation; positive regulation of haemopoietic stem cell differentiation; positive regulation of hemopoietic stem cell differentiation; up regulation of haematopoietic stem cell differentiation; up regulation of haemopoietic stem cell differentiation; up regulation of hematopoietic stem cell differentiation
Parent terms: is a positive regulation of hematopoietic progenitor cell differentiation; is a regulation of hematopoietic stem cell differentiation; is a positive regulation of stem cell differentiation
Regulates: positively regulates hematopoietic stem cell differentiation
